Pathway: BIOCARTA_RAC1_PATHWAY
Species: Homo sapiens
Database: MSigDB C2, Enrichment Map gene sets

Genes (18):
CHN1 RALBP1 RPS6KB1 NCF2 PAK1 PIK3CA VAV1 LIMK1 MAP3K1 WASF1 MYL2 RAC1 PIK3R1 CDK5 CDK5R1 TRIO sm-M20 PDGFRA
